microRNA set: Ubiquinone and other terpenoid-quinone biosynthesis
Species: Homo sapiens
Database: miEAA, miRPathDB KEGG mature

microRNAs (2):
- hsa-miR-3689d
- hsa-miR-1-3p
